Compound: PD201567
Species: Homo sapiens
Database: Probes & Drugs

Targets (4):
- CYP3A4 (cytochrome P450 family 3 subfamily A member 4): biochemical pActivity 4.66
- DPP4 (dipeptidyl peptidase 4): biochemical pActivity 8.46
- DPP8 (dipeptidyl peptidase 8): biochemical pActivity 8.31
- DPP9 (dipeptidyl peptidase 9): biochemical pActivity 8.49
